# ICN 1229 CTD 00006697

Organism: Homo sapiens
Source: Enrichr library DSigDB
Set type: genes related to a drug: targets, kinase assay hits, perturbation signatures and literature links
Resource: http://tanlab.ucdenver.edu/DSigDB/DSigDBv1.0/

Genes (29):
OAS1, SLC29A3, IL12A, IFNA2, IL12B, TNFSF10, TDP1, SLC6A4, FAS, IL4, IL10, ICAM1, SLC29A1, CASP3, ALDH1A1, IL2, IL5, SMN2, IFNG, EPO, ESR1, IFNL3, CASP8, IL1B, TNF,
CXCL8, CASP7, ITPA, TXN
